response to cold (GO:0009409)
Mus musculus, miEAA, GO Annotations indirect mature

microRNAs (62):
mmu-miR-1195 mmu-miR-1199-5p mmu-miR-128-3p mmu-miR-129-5p mmu-miR-130a-3p mmu-miR-130b-3p mmu-miR-133a-3p mmu-miR-148a-3p mmu-miR-148b-3p mmu-miR-149-5p mmu-miR-152-3p mmu-miR-15a-5p mmu-miR-17-5p mmu-miR-181a-5p mmu-miR-1843a-3p mmu-miR-19a-3p mmu-miR-19b-3p mmu-miR-1a-3p mmu-miR-1b-5p mmu-miR-210-3p mmu-miR-24-3p mmu-miR-26a-5p mmu-miR-297a-5p mmu-miR-297b-3p mmu-miR-301a-3p
mmu-miR-301b-3p mmu-miR-3082-5p mmu-miR-3089-5p mmu-miR-30e-5p mmu-miR-324-3p mmu-miR-329-3p mmu-miR-335-3p mmu-miR-340-5p mmu-miR-342-3p mmu-miR-362-3p mmu-miR-377-3p mmu-miR-3961 mmu-miR-425-5p mmu-miR-466a-3p mmu-miR-466b-3p mmu-miR-466c-3p mmu-miR-466d-3p mmu-miR-466e-3p mmu-miR-466f-3p mmu-miR-466i-3p mmu-miR-466m-3p mmu-miR-466o-3p mmu-miR-466p-3p mmu-miR-466q mmu-miR-467f
mmu-miR-467g mmu-miR-511-5p mmu-miR-665-3p mmu-miR-669c-3p mmu-miR-669f-3p mmu-miR-669n mmu-miR-672-3p mmu-miR-677-5p mmu-miR-706 mmu-miR-709 mmu-miR-710 mmu-miR-804
